regulation of canonical Wnt signaling pathway (GO:0060828)
Caenorhabditis elegans, WormEnrichr library GO Biological Process AutoRIF

Set type: genes linked to the term through PubMed papers that mention both

Genes (22):
- dyf-11 (TRAF3-interacting protein 1)
- lin-12 (lin-12/Notch intracellular domain)
- ced-10 (Ras-related protein ced-10)
- lin-39 (Homeobox protein lin-39)
- lin-44 (Abnormal cell lineage protein 44)
- apr-1 (Adenomatous polyposis coli protein;Adenomatous polyposis coli protein-related protein 1)
- bar-1 (Beta-catenin/armadillo-related protein 1)
- max-2 (Serine/threonine-protein kinase max-2;non-specific serine/threonine protein kinase)
- pry-1 (Axin-like protein pry-1)
- egl-20 (Protein Wnt)
- gsk-3 (Glycogen synthase kinase-3)
- wrm-1 (Armadillo repeat-containing protein wrm-1)
- pha-4 (Defective pharyngeal development protein 4)
- daf-16 (Forkhead box protein O)
- lin-17 (Frizzled-4)
- pop-1 (Protein pop-1)
- let-502 (Rho-associated protein kinase let-502)
- pqm-1 (Zinc finger transcription factor pqm-1)
- mig-5 (Segment polarity protein dishevelled homolog mig-5)
- elt-3 (Transcription factor elt-3)
- mab-5 (Homeobox protein mab-5)
- mdl-1 (Mad-like protein 1)
